Relations of Homo sapiens PKDREJ in curated interaction databases, through Pathway Commons

PKDREJ interacts with BTK (HPRD) [PMID 15203319]; CNPY3 (IntAct/BioGRID) [PMID 30021884]; DSP (HPRD) [PMID 9780002]; E2F1 (HPRD) [PMID 9780002]; E2F2 (HPRD) [PMID 15017387]; E2F4 (HPRD) [PMID 15017387]; ERBB2 (IntAct) [PMID 24189400]; ESRRB (BioGRID) [PMID 24189400]; HNRNPC (IntAct/BioGRID) [PMID 30021884]; LNX1 (BioGRID) [PMID 22889411]; LNX2 (BioGRID) [PMID 22889411]; PML (HPRD) [PMID 15017387]; PRKN (BioGRID) [PMID 35256949]; SP100 (HPRD) [PMID 15017387]; TP53 (HPRD) [PMID 12136662]; UBE2E3 (HPRD) [PMID 15017387].